interneuron
Caenorhabditis elegans, WormBase anatomy annotations

Identifier: WBbt:0005113
Parent terms: is a neuron
Child terms with annotated genes: MI neuron (320); pharyngeal interneuron (2122); AVL (639); AVG (799); AVF (260); RIH (593); RID (643); PVY (3); PVX (6); PVV (4); PVT (631); PVR (888); PGA (1); PDC (5); DVF (2); DVE (1); DVC (541); DVB (342); DVA (672); RIS (849); RIR (266); SIB (676); SIA (590); SAB (1182); SAA (249); AIY (521); RIB (491); AIZ (562); ADA (322); AIA (614); AIB (485); AIM (515); AIN (492); AVH (381); AVJ (611); AVK (1993); BDU (578); PVD (3049); PVP (491); RIA (492); RIC (526); RIF (145); RIG (408); RIP (461); RIV (548); SDQ (319); URB (357); URX (505); PVQ (290); command interneuron (2178); EF neuron (5); PVU (2); PVS (200); LUA (236); PVN (118); PVW (413); MCM (2)
Further genes annotated only to more specific terms: 9514

Genes expressed here (37):
- nhr-66 (Nuclear hormone receptor family member nhr-66): partial, WBPaper00060702
- rib-1 (Exostosin-1 homolog): WBPaper00050624
- cle-1 (Collagen alpha-1(XVIII) chain;Endostatin domain-containing protein;Fibronectin type-III domain-containing protein): WBPaper00004615
- glr-1 (Glutamate receptor 1): WBPaper00003743
- shl-1 (BTB domain-containing protein): partial, WBPaper00028359
- lnp-1 (Endoplasmic reticulum junction formation protein lunapark;Endoplasmic reticulum junction formation protein lunapark-1): partial, WBPaper00031526
- glb-33 (G-protein coupled receptors family 1 profile domain-containing protein): WBPaper00046434
- twk-32 (Fibronectin type-III domain-containing protein): partial, WBPaper00004644
- dyn-1 (Dynamin): partial, WBPaper00002892
- age-1 (Phosphatidylinositol 3-kinase age-1): uncertain, WBPaper00041188
- sra-10 (Serpentine receptor class alpha-10): partial, WBPaper00002314
- ptr-25 (SSD domain-containing protein): partial, WBPaper00004698
- grk-2 (G protein-coupled receptor kinase 2): partial, WBPaper00013467
- rhgf-1 (Guanine nucleotide exchange factor): partial, WBPaper00006266
- trp-1 (Transient receptor ion channel domain-containing protein;Transient-receptor-potential-like protein): WBPaper00002930
- unc-58 (Potassium channel domain-containing protein;Uncoordinated protein 58): WBPaper00004644
- apl-1 (Amyloid-beta-like protein): WBPaper00037623
- cyld-1 (ubiquitinyl hydrolase 1): uncertain, WBPaper00044287
- ckr-1 (G-protein coupled receptors family 1 profile domain-containing protein): WBPaper00062141
- nape-1 (N-acyl-phosphatidylethanolamine-hydrolyzing phospholipase D 1): partial, WBPaper00038417
- cnb-1 (EF-hand domain-containing protein;Protein phosphatase 2B regulatory subunit cnb-1): WBPaper00038444
- ten-1 (EGF-like domain-containing protein;Teneurin-1;Tox-GHH domain-containing protein): partial, WBPaper00025239
- ttbk-7 (Protein kinase domain-containing protein): uncertain, WBPaper00049337
- twk-29 (Potassium channel domain-containing protein): partial, WBPaper00004644
- drn-1 (GTP-binding protein drn-1): WBPaper00041405
- nmgp-1 (Neuronal Membrane GlycoProtein): WBPaper00062210
- str-125 (Serpentine receptor class r-10): partial, WBPaper00053510
- egl-36 (Potassium voltage-gated channel protein egl-36): WBPaper00002849
- twk-16 (Potassium channel domain-containing protein): partial, WBPaper00004644
- nemp-1 (Nuclear envelope integral membrane protein): uncertain, WBPaper00044287
- shk-1 (Potassium voltage-gated channel protein shk-1): WBPaper00038444 | partial, WBPaper00028359
- srv-8 (Serpentine Receptor, class V): uncertain, WBPaper00053510
- dpy-23 (AP-2 complex subunit mu): WBPaper00046560
- ser-1 (G-protein coupled receptors family 1 profile domain-containing protein): WBPaper00025145
- gpa-12 (Guanine nucleotide-binding protein alpha-12 subunit): partial, WBPaper00006266
- itsn-1 (Intersectin-1;SH3 domain-containing protein): WBPaper00031546
- acr-23 (Acetylcholine receptor monepantel-1;Betaine receptor acr-23): WBPaper00044443
